Organism: Homo sapiens
Source: DSigDB
Evidence: ChEMBL activity

Targets (1):
- AGTR1 (angiotensin II receptor type 1)

Compound: CHEMBL1076602
